Gene list: lateral geniculate body
Species: Homo sapiens
Database: Harmonizome dataset TISSUES Text-mining Tissue Protein Expression Evidence Scores
Description: The lateral one of a pair of small oval masses that protrude slightly from the posteroinferior aspects of the thalamus; its main (dorsal) subdivision serves as a processing station in the major pathway from the retina to the cerebral cortex, receiving fibres from the optic tract and giving rise to the geniculocalcarine radiation to the visual cortex in the occipital lobe. (BRENDA Tissue and Enzyme Source Ontology, BTO_0004367)
Set type: tissue
Association: protein-tissue associations from automated text-mining of biomedical literature
Measurement: association by text-mining

Genes (206):
SPG7, PVALB, GLS2, CALB1, GAD2, DTNA, OPN4, PCP4, FOS, NPY, CHAT, ABHD17A, ABHD17AP1, ACHE, SLC17A6, EFNA2, LYPD2, LALBA, GABBR1, BCS1L, NTF4, GRIA4, CTBP2, BDNF, PLEKHB1,
TAC1, MARCHF7, SLC17A7, CALB2, A1CF, GRM1, NGF, ZIC2, NFKBIZ, EPHB1, CDH8, CHRNA4, CCK, MAP2, PPP2R2C, GAD1, SDF4, ADCY1, SLITRK6, VGF, SPOCK3, MAOA, DECR1, CSN1S1, SLC10A4,
VCX, RICTOR, VCX2, SPOCK2, VCX3B, GABPA, WASF3, VCX3A, RELN, TYR, HCN4, EPHA5, RAB8B, CDH6, GNAT1, RBFOX3, HCN2, ATXN3, CHRNB2, FGF22, HCN1, ZIC4, ISL2, GPHN, GNAT2,
ABAT, FOXP2, HTR1A, OLIG3, HCRT, GBX2, CSN2, CCKAR, RGS7BP, LXN, STMN2, TH, FAT2, PTCH1, PPP3R1, KCNK9, GAP43, EPHA8, NR3C1, CHST2, GRM7, TPH1, GRM5, CNTF, SLC6A4,
ADCY8, DCLK3, FUT4, RNF34, HNRNPM, GABPB1, CSN3, GRM2, GRM4, TCF7L2, CA4, SLC18A2, HCN3, THEM5, CASK, UBR1, GFAP, PRSS50, FOXD2, FZD10, SST, ATRN, PISD, CCKBR, CASP3,
NTF3, SEMA6A, AFM, PIR, ZMYND10, NPY2R, PORCN, LILRA6, BCAT1, ACAN, DNTT, JUN, LHX9, CNGA3, NTS, ELAVL3, BMP8B, HNMT, EFNA3, DBH, IRGM, AVPR1A, EEF1A2, HTR1F, CRB1,
MAP4, BCAT2, FMR1, MAEA, NR1D1, ID2, RFC1, GRM8, HTR1B, GRIN1, ATXN7, DSCAM, ADRA1D, POU4F3, HDLBP, MRPL58, SIRT5, CNR2, SIRT7, MED12, DLX1, DYNLRB1, PTN, PDYN, NGFR,
GRIA1, SIRT4, CAMK2A, BRD4, GRIN2B, NOS1, GDF5, TFCP2, APBB1, BOC, HRH3, NTRK2, GADD45G, TRH, POU4F2, SIRT6, PPY, PCDH11Y, PLCB4, ADCY9, TRHR, SYP, LRP8, BCHE, PCDH11X,
SRRM1, SMARCB1, HCRTR1, RORA, SLK, TBR1
